Regulator (lncRNA or gene): HOXB-AS3 (HOXB cluster antisense RNA 3)
Species: Homo sapiens
Database: LncTarD

Positively regulated targets (8):
- MCM6 (minichromosome maintenance complex component 6): Acute myeloid leukemia, transcriptional regulation, cell proliferation(+); PMID 31234830
- MCM4 (minichromosome maintenance complex component 4): Acute myeloid leukemia, transcriptional regulation, cell proliferation(+); PMID 31234830
- LDHA (lactate dehydrogenase A): Ovarian cancer, ceRNA(miR-378a-3p), cell proliferation(+);cell invasion(+);cell migration(+);cell cycle(+); PMID 33148416
- CDC6 (cell division cycle 6): Acute myeloid leukemia, transcriptional regulation, cell proliferation(+); PMID 31234830
- CDK1 (cyclin dependent kinase 1): Acute myeloid leukemia, transcriptional regulation, cell proliferation(+); PMID 31234830
- PCNA (proliferating cell nuclear antigen): Acute myeloid leukemia, transcriptional regulation, cell proliferation(+); PMID 31234830
- CCNB2 (cyclin B2): Acute myeloid leukemia, transcriptional regulation, cell proliferation(+); PMID 31234830
- CDC25A (cell division cycle 25A): Acute myeloid leukemia, transcriptional regulation, cell proliferation(+); PMID 31234830

Negatively regulated targets (1):
- TP53 (tumor protein p53): Hepatocellular carcinoma, interact with protein, cell proliferation(+);apoptosis process(-);cancer progression(+); PMID 30402841
